Organism: Homo sapiens
Source: Harmonizome dataset CTD Gene-Chemical Interactions
Set type: chemical
Association: gene-chemical associations by manual literature curation
Measurement: association by literature curation

Genes (10):
- ACTA2 (actin alpha 2, smooth muscle)
- AHR (aryl hydrocarbon receptor)
- EGF (epidermal growth factor)
- ERBB2 (erb-b2 receptor tyrosine kinase 2)
- HIF1A (hypoxia inducible factor 1 subunit alpha)
- NFKB1 (nuclear factor kappa B subunit 1)
- PTGS2 (prostaglandin-endoperoxide synthase 2)
- RELA (RELA proto-oncogene, NF-kB subunit)
- TGFB1 (transforming growth factor beta 1)
- VEGFA (vascular endothelial growth factor A)

Gene list: rhein
An anthracene that has formula C15H8O6. (Chemical Entities of Biological Interest Ontology, CHEBI_8825)
Link: http://ctdbase.org/detail.go?type=chem&acc=C020491
